microRNA set: UUUUCCA
Species: Sus scrofa
Database: miEAA, miRBase Seed family mature

microRNAs (1):
- ssc-miR-9817-5p
